Disease: spondyloepimetaphyseal dysplasia with joint laxity type 1
Species: Rattus norvegicus
Database: Alliance of Genome Resources disease annotations
Description: A spondyloepimetaphyseal dysplasia with joint laxity characterized by vertebral abnormalities and ligamentous laxity that result in spinal misalignment and progressive severe kyphoscoliosis, thoracic asymmetry, and respiratory compromise that has material basis in homozygous or compound heterozygous mutation in the B3GALT6 gene on chromosome 1p36.33.
Identifier: DOID:0112198
Synonyms: SEMDJL1; spondyloepimetaphyseal dysplasia with joint laxity type 1, with or without fractures
Parent terms: is a autosomal recessive disease; is a spondyloepimetaphyseal dysplasia with joint laxity
Evidence codes: IEA electronic annotation

Associated genes (1):
- B3galt6 (Beta-1,3-galactosyltransferase 6): implicated via orthology, IEA based on B3GALT6 (Hsa)
